# ADP:phosphate antiporter activity

Organism: Homo sapiens
Source: Gene Ontology annotations
Aspect: molecular function
Evidence codes: IBA biological aspect of ancestor; IDA direct assay; ISS sequence or structural similarity

Enables the transfer of ADP from one side of a membrane to the other according to the reaction: ADP(out) + phosphate(in) = ADP(in) + phosphate(out).

Genes annotated directly (3):
- SLC25A24 (solute carrier family 25 member 24): enables, IDA PMID:15123600; IBA
- SLC25A41 (solute carrier family 25 member 41): enables, ISS; IBA
- SLC25A23 (solute carrier family 25 member 23): enables, IDA PMID:15123600; IBA

Identifier: GO:0140988
Synonyms: ADP:inorganic phosphate antiporter activity; inorganic phosphate:ADP antiporter activity
Parent terms: is a ADP transmembrane transporter activity; is a organophosphate:phosphate antiporter activity
